chromosome localization to nuclear envelope involved in homologous chromosome segregation
Sus scrofa, Gene Ontology annotations

The directed movement of a chromosome to the nuclear envelope that contributes to homologous chromosome segregation and precedes synapsis.

Identifier: GO:0090220
Synonyms: chromosome localisation to nuclear envelope involved in homologous chromosome segregation
Parent terms: is a chromosome localization; part of homologous chromosome segregation
Child terms with annotated genes: meiotic telomere clustering (5)
Aspect: biological process
Evidence codes: IBA biological aspect of ancestor

Genes annotated directly (1):
- KASH5 (KASH domain containing 5): involved in, IBA

Further genes annotated to more specific terms (5):
- FBXO47 (F-box protein 47)
- MAJIN (membrane anchored junction protein)
- SUN1 (Sad1 and UNC84 domain containing 1)
- TERB1 (telomere repeat binding bouquet formation protein 1)
- TERB2 (telomere repeat binding bouquet formation protein 2)
